AMED syndrome
Xenopus tropicalis, Alliance of Genome Resources disease annotations

A syndrome that is characterized by global developmental delay with impaired intellectual development, onset of bone marrow failure and myelodysplastic syndrome in childhood, and poor overall growth with short stature and that has material basis in homozygous or compound heterozygous mutation in the ADH5 gene on chromosome 4q accompanied by a specific homozygous or heterozygous allele in the ALDH2 gene (E504K) on chromosome 12q24. Defects in both of these genes are necessary for the disorder to manifest, consistent with digenic inheritance.

Identifier: DOID:0080952
Synonyms: AMEDS; AMED SYNDROME, DIGENIC; BMFS7; BONE MARROW FAILURE SYNDROME 7, DIGENIC
Parent terms: is a autosomal recessive disease; is a myelodysplastic syndrome; is a digenic disease; is a intellectual disability; is a Dwarfism; is a Developmental Disabilities
Evidence codes: IEA electronic annotation

Associated genes (1):
- adh5 (alcohol dehydrogenase 5 (class III), chi polypeptide): implicated via orthology, IEA based on ADH5 (Hsa)
